GO Biological Process 2018
Organism: Drosophila melanogaster
Source: FlyEnrichr
Each entry lists genes annotated to a Gene Ontology biological process.

cellular iron ion homeostasis (GO:0006879): fh, Mvl, ABCB7, Fer1HCH, IscU, Fer2LCH, VhaAC39-1
positive regulation of cell migration (GO:0030335): Sema2a, Sema1a, Sema2b, Sema1b, Fhos, ena, Sema5c
microtubule severing (GO:0051013): kat-60L1, kat80, Fign, Kat60, spas
positive regulation of Wnt protein secretion (GO:0061357): Snx3, dor, Flo2, Hrs, Vps35, sona, wls, mop
synaptic vesicle budding (GO:0070142): shi, Fmr1, Synj, g, Drp1
negative regulation of decapentaplegic signaling pathway (GO:0090099): scaf, spin, Fs, Irk2, Snoo
protein N-linked glycosylation via asparagine (GO:0018279): CG33303, Ostgamma, FucT6, Stt3B, Ost48, Mgat1
glutamate receptor clustering (GO:0097688): Smn, Neto, Fur1, ICA69, pod1
cellular response to mechanical stimulus (GO:0071260): TotA, Pzl, zip, GABA-B-R2, Gat, Piezo, nompC
endoderm development (GO:0007492): srp, fkh, sisA, GATAe, Ubx, hkb
positive regulation of defense response to bacterium (GO:1900426): Listericin, PGRP-SD, GILT1, PGRP-LC, GILT2, hemo
glutamate catabolic process (GO:0006538): T3dh, Gs2, bb8, Gad1, Gdh
non-canonical Wnt signaling pathway (GO:0035567): Galphao, fz, smo, fz2, fz4, Wnt4, fz3
mesectoderm development (GO:0048383): Gbeta13F, mthl1, smog, Ggamma1, fog, cta, CG43324
establishment or maintenance of cytoskeleton polarity involved in gastrulation (GO:0003380): Gbeta13F, smog, Ggamma1, cta, CG43324
regulation of gastrulation (GO:0010470): Gbeta13F, smog, Ggamma1, SelG, cta, CG43324
convergent extension involved in gastrulation (GO:0060027): upd1, Gbeta13F, smog, Ggamma1, hop, cta, CG43324
positive regulation of peptide hormone secretion (GO:0090277): AdipoR, Glut1, unc-104, Gbp1, Rab1, Akh, teq
cytoplasmic mRNA processing body assembly (GO:0033962): Ge-1, Smn, Patr-1, me31B, LSm1, CG17768, Edc3, LSm3
glycosphingolipid biosynthetic process (GO:0006688): beta4GalNAcTB, alpha4GT2, beta4GalNAcTA, GlcAT-S, alpha4GT1, egh, GlcAT-P, brn
regulation of vesicle targeting, to, from or within Golgi (GO:0048209): Sec23, Sec16, Sar1, Gos28, CG9175
glutamate biosynthetic process (GO:0006537): Got2, Got1, slgA, CG9674, GLS
nuclear pore organization (GO:0006999): Nup205, Nup93-1, Nup93-2, Nup54, Ndc1, Nup44A, Nup153, Gp210
negative phototaxis (GO:0046957): Ptth, TrpA1, tim, tor, Gr28b
muscle organ morphogenesis (GO:0048644): Grip, up, salm, hoip, LamC, pcs, ed
protein import into nucleus, translocation (GO:0000060): CG2113, Grip, exd, CG3630, cry, hth
cardioblast cell fate commitment (GO:0042684): pnr, mid, tin, H15, svp, robo2, fand
negative regulation of histone methylation (GO:0031061): HDAC1, FRG1, ash1, CoRest, Utx
negative regulation of gene silencing by RNA (GO:0060967): cd, Atx2, HPS1, g, HPS4, ca, rb, p
larval heart development (GO:0007508): scb, prc, loh, mys, Hand
regulation of melanization defense response (GO:0035007): Spn77Ba, Spn27A, Tl, Sp7, Hayan, Spn28Dc, PGRP-LC
positive regulation of protein localization to plasma membrane (GO:1903078): Rab11, Herc4, Crag, smo, Klp61F, Sumo
DNA replication-independent nucleosome assembly (GO:0006336): HipHop, His3, Chrac-14, Hat1, XNP, Nasp, Hira
response to cadmium ion (GO:0046686): hep, Mekk1, MTF-1, bsk, p38a, rl, Hmt-1, p38b
L-phenylalanine catabolic process (GO:0006559): GstZ1, GstZ2, Hn, Dhpr, hgo
mRNA export from nucleus in response to heat stress (GO:0031990): tho2, Hpr1, Polr2D, thoc7, thoc6, thoc5
imaginal disc-derived wing expansion (GO:0048526): Timp, Spn88Ea, disco-r, pygo, Hr51, Zyx, alphaSnap, arm
negative regulation of RNA splicing (GO:0033119): TBPH, sqd, Psi, Sxl, snRNP-U1-70K, LS2, Rsf1, Hrb98DE
positive regulation of fibroblast growth factor receptor signaling pathway (GO:0045743): rau, Hrs, Stam, hh, nst
negative regulation of protein dephosphorylation (GO:0035308): dap, CG13994, NiPp1, gwl, I-2, endos, I-t, I-3
